Organism: Rattus norvegicus
Source: Rat Genome Database disease ontology annotations
Evidence codes: ISO sequence orthology

Genes annotated directly (1):
- Thrb (thyroid hormone receptor beta): ISO from CTD; ISO from OMIM; ISO from ClinVar PMID:25741868

Disease: Generalized Thyroid Hormone Resistance, Autosomal Recessive
Identifier: DOID:9006576
Synonyms: GRTHR
Parent terms: is a thyroid hormone resistance syndrome
